ovarian serous cystadenocarcinoma (part 1 of 4)
Rattus norvegicus, Rat Genome Database disease ontology annotations

An ovary serous adenocarcinoma that has material basis in glandular epithelium, in which cystic accumulations of retained secretions are formed.

Identifier: DOID:5746
Parent terms: is a ovarian cystadenocarcinoma; is a ovary serous adenocarcinoma; is a Serous Cystadenoma
Evidence codes: ISO sequence orthology

Genes annotated directly (480):
- Myt1: ISO from ClinVar PMID:28492532
- Bbs2: ISO from ClinVar PMID:25741868
- Cit (citron rho-interacting serine/threonine kinase): ISO from ClinVar PMID:25741868
- Tnxb: ISO from ClinVar PMID:23620400
- Nalcn: ISO from ClinVar PMID:25741868
- Chrna4: ISO from ClinVar PMID:28492532
- Xpc: ISO from ClinVar PMID:18414213
- Mylk: ISO from ClinVar PMID:28492532
- Pdgfrb: ISO from ClinVar PMID:28492532
- Vps33a: ISO from ClinVar PMID:25741868
- Slco1b2: ISO from ClinVar PMID:25741868
- Kmt2d: ISO from ClinVar PMID:25741868
- Adamts13: ISO from ClinVar PMID:25741868
- Nup93: ISO from ClinVar PMID:25741868
- Vldlr: ISO from ClinVar PMID:25741868
- Runx1: ISO from ClinVar PMID:25741868
- Washc5: ISO from ClinVar PMID:25741868
- Flad1: ISO from ClinVar PMID:25741868
- Lmf1: ISO from ClinVar PMID:25741868
- Tctn1: ISO from ClinVar PMID:25741868
- Col4a5: ISO from ClinVar PMID:10094548
- Ccdc78: ISO from ClinVar PMID:28492532
- Atp2b4: ISO from ClinVar PMID:25741868
- Osbpl2: ISO from ClinVar PMID:24033266
- Nsmf: ISO from ClinVar PMID:25741868
- Rsph1: ISO from ClinVar PMID:16199547
- Gdi1: ISO from ClinVar PMID:25741868
- Cpt1a: ISO from ClinVar PMID:17576681
- Lrp2: ISO from ClinVar PMID:25741868
- Slc17a5: ISO from ClinVar PMID:25741868
- Hk1: ISO from ClinVar PMID:25741868
- Mycbp2: ISO from ClinVar PMID:25741868
- Trnt1: ISO from ClinVar PMID:25741868
- Tgfbr1: ISO from ClinVar PMID:25741868
- Nbea: ISO from ClinVar PMID:25741868
- Sacs (sacsin molecular chaperone): ISO from ClinVar PMID:19779133
- Col4a1: ISO from ClinVar PMID:22522439
- Son: ISO from ClinVar PMID:28492532
- Rras: ISO from ClinVar PMID:28492532
- Plec: ISO from ClinVar PMID:28492532
- Mtor: ISO from ClinVar PMID:28492532
- Fras1: ISO from ClinVar PMID:25741868
- Pgap1: ISO from ClinVar PMID:25741868
- Cast: ISO from ClinVar PMID:25741868
- Ift81: ISO from ClinVar PMID:25741868
- Palb2: ISO from ClinVar PMID:17200668
- Whrn: ISO from ClinVar PMID:24033266
- Sema3c: ISO from ClinVar PMID:25741868
- Alpl: ISO from ClinVar PMID:10679946
- Myo9b: ISO from ClinVar PMID:25741868
- Alpk3 (alpha-kinase 3): ISO from ClinVar PMID:21441111
- Arvcf (ARVCF, delta catenin family member): ISO from ClinVar PMID:25741868
- Cldn19: ISO from ClinVar PMID:25741868
- Atl1: ISO from ClinVar PMID:25741868
- Grhl2: ISO from ClinVar PMID:24033266
- Drd4: ISO from ClinVar PMID:10654656
- Hal: ISO from ClinVar PMID:28492532
- Kcnh2 (potassium voltage-gated channel subfamily H member 2): ISO from ClinVar PMID:10973849
- Notch2: ISO from ClinVar PMID:25741868
- Ubr4: ISO from ClinVar PMID:25741868
- L1cam: ISO from ClinVar PMID:25741868
- Iba57: ISO from ClinVar PMID:28492532
- Hycc1: ISO from ClinVar PMID:25741868
- Mars1: ISO from ClinVar PMID:25741868
- Pacs1: ISO from ClinVar PMID:25741868
- Pnpt1: ISO from ClinVar PMID:25741868
- Bard1 (BRCA1 associated RING domain 1): ISO from ClinVar PMID:28492532
- Fanca: ISO from ClinVar PMID:15643609
- Fh: ISO from ClinVar PMID:28492532
- Ptpn13: ISO from ClinVar PMID:25741868
- Scarb1: ISO from ClinVar PMID:25741868
- Vhl: ISO from ClinVar PMID:17024664
- Txnrd2: ISO from ClinVar PMID:16199547
- Ctps1: ISO from ClinVar PMID:17576681
- Cep290: ISO from ClinVar PMID:25741868
- Hace1: ISO from ClinVar PMID:25741868
- Espn: ISO from ClinVar PMID:28492532
- Agk (acylglycerol kinase): ISO from ClinVar PMID:28492532
- Pkd2 (polycystin 2, transient receptor potential cation channel): ISO from ClinVar PMID:25741868
- Tp53bp2: ISO from ClinVar PMID:28492532
- Rpgrip1: ISO from ClinVar PMID:33737949
- Tfg: ISO from ClinVar PMID:25741868
- Fn1: ISO from ClinVar PMID:25741868
- Dnah11: ISO from ClinVar PMID:25741868
- Nf1: ISO from ClinVar PMID:10712197
- Ltbp2: ISO from ClinVar PMID:28492532
- Phgdh: ISO from ClinVar PMID:25741868
- Drc4: ISO from ClinVar PMID:28492532
- Polr3a: ISO from ClinVar PMID:25741868
- Mogs: ISO from ClinVar PMID:28492532
- Anxa11: ISO from ClinVar PMID:25741868
- Twnk: ISO from ClinVar PMID:25741868
- Egf: ISO from ClinVar PMID:25741868
- Trappc11 (trafficking protein particle complex subunit 11): ISO from ClinVar PMID:25741868
- Med23: ISO from ClinVar PMID:25741868
- Vps13c: ISO from ClinVar PMID:25741868
- P3h1: ISO from ClinVar PMID:25741868
- Lpin2: ISO from ClinVar PMID:25741868
- Uros: ISO from ClinVar PMID:25741868
- Abcc4: ISO from ClinVar PMID:25741868
- Myh9: ISO from ClinVar PMID:25741868
- B9d1: ISO from ClinVar PMID:25741868
- Ndufv1: ISO from ClinVar PMID:28492532
- Acad9 (acyl-CoA dehydrogenase family, member 9): ISO from ClinVar PMID:25741868
- Bbs5: ISO from ClinVar PMID:25741868
- Lama5: ISO from ClinVar PMID:25741868
- Spag1: ISO from ClinVar PMID:25741868
- Cpt2: ISO from ClinVar PMID:10090476
- Itga3: ISO from ClinVar PMID:25741868
- Dscaml1: ISO from ClinVar PMID:25741868
- Zfyve27: ISO from ClinVar PMID:16826525
- Hgf (hepatocyte growth factor): ISO from ClinVar PMID:25741868
- Taf13 (TATA-box binding protein associated factor 13): ISO from ClinVar PMID:25741868
- Rsph4a: ISO from ClinVar PMID:25741868
- Gck: ISO from ClinVar PMID:27269892
- Fah: ISO from ClinVar PMID:11278491
- Myo6: ISO from ClinVar PMID:28492532
- Abcd4: ISO from ClinVar PMID:25741868
- Wfs1: ISO from ClinVar PMID:12955714
- Wnt10a: ISO from ClinVar PMID:25741868
- Wnk4: ISO from ClinVar PMID:25741868
- Ankrd26 (ankyrin repeat domain 26): ISO from ClinVar PMID:25741868
- Fmn1: ISO from ClinVar PMID:25741868
- Tusc3 (tumor suppressor candidate 3): ISO from ClinVar PMID:28492532
- Eogt: ISO from ClinVar PMID:25741868
- Col12a1: ISO from ClinVar PMID:25741868
- Serpinh1: ISO from ClinVar PMID:25741868
- B4galnt1: ISO from ClinVar PMID:25741868
- Ranbp2: ISO from ClinVar PMID:28492532
- Taf1: ISO from ClinVar PMID:25741868
- Card11: ISO from ClinVar PMID:25741868
- Piezo1: ISO from ClinVar PMID:25741868
- Lrp5: ISO from ClinVar PMID:11719191
- Pkhd1: ISO from ClinVar PMID:12874454
- Trappc9: ISO from ClinVar PMID:25741868
- Fbln5: ISO from ClinVar PMID:25741868
- Sbds: ISO from ClinVar PMID:12496757
- Prkra: ISO from ClinVar PMID:25741868
- Ndufv3: ISO from ClinVar PMID:24033266
- Frem1: ISO from ClinVar PMID:25736269
- Ryr2: ISO from ClinVar PMID:24033266
- Coq8b: ISO from ClinVar PMID:25741868
- Nus1: ISO from ClinVar PMID:28492532
- Kcnj5: ISO from ClinVar PMID:25741868
- Slc22a5: ISO from ClinVar PMID:18673259
- Tg: ISO from ClinVar PMID:28492532
- Pnpla2: ISO from ClinVar PMID:25741868
- Serac1: ISO from ClinVar PMID:25741868
- Tgfb3: ISO from ClinVar PMID:25741868
- Ltbp3: ISO from ClinVar PMID:25741868
- Tnnt1: ISO from ClinVar PMID:25741868
- Ercc2: ISO from ClinVar PMID:15982307
- Depdc5: ISO from ClinVar PMID:25741868
- Acvrl1 (activin A receptor like type 1): ISO from ClinVar PMID:25741868
- Dnaaf1: ISO from ClinVar PMID:16199547
- Aars2: ISO from ClinVar PMID:25741868
- Tsc2: ISO from ClinVar PMID:21309039
- Ddx11: ISO from ClinVar PMID:28492532
- Morc2: ISO from ClinVar PMID:25741868
- Col1a1: ISO from ClinVar PMID:11317364
- Col6a1: ISO from ClinVar PMID:25741868
- Syne1: ISO from ClinVar PMID:25401298
- Ros1: ISO from ClinVar PMID:26539891
- Il21r: ISO from ClinVar PMID:28492532
- Rps26: ISO from ClinVar PMID:20116044
- Als2: ISO from ClinVar PMID:25741868
- Cntnap1: ISO from ClinVar PMID:25741868
- Sptan1: ISO from ClinVar PMID:25741868
- Brat1: ISO from ClinVar PMID:25741868
- Sall1: ISO from ClinVar PMID:25741868
- Lrba: ISO from ClinVar PMID:25741868
- Clcn1: ISO from ClinVar PMID:17932099
- Kcnt1: ISO from ClinVar PMID:25741868
- Pik3cd: ISO from ClinVar PMID:25741868
- Celsr2: ISO from ClinVar PMID:28492532
- Ehhadh: ISO from ClinVar PMID:25741868
- Vps13b: ISO from ClinVar PMID:19006247
- Pole: ISO from ClinVar PMID:16199547
- Ift74: ISO from ClinVar PMID:28492532
- Notch1: ISO from ClinVar PMID:15472075
- Tnni3: ISO from ClinVar PMID:25741868
- Cfd: ISO from ClinVar PMID:17576681
- Add3: ISO from ClinVar PMID:28492532
- Aebp1: ISO from ClinVar PMID:25741868
- Fyb1: ISO from ClinVar PMID:25741868
- Efemp2: ISO from ClinVar PMID:25741868
- Tmem237: ISO from ClinVar PMID:25741868
- Ap4m1: ISO from ClinVar PMID:25741868
- Nfkbia: ISO from ClinVar PMID:17576681
- Spg11: ISO from ClinVar PMID:19466474
- Taldo1: ISO from ClinVar PMID:25741868
- Lmna: ISO from ClinVar PMID:28492532
- F5: ISO from ClinVar PMID:28492532
- Hlcs: ISO from ClinVar PMID:10653324
- Surf1 (SURF1, cytochrome c oxidase assembly factor): ISO from ClinVar PMID:10443880
- Glud1: ISO from ClinVar PMID:25741868
- Col1a2: ISO from ClinVar PMID:25741868
- Nfkb2: ISO from ClinVar PMID:24033266
- Hspg2: ISO from ClinVar PMID:17576681
- Lztr1: ISO from ClinVar PMID:16199547
- Col4a4: ISO from ClinVar PMID:24033266
- Brip1: ISO from ClinVar PMID:18414782
- Dld: ISO from ClinVar PMID:25741868
- Dse: ISO from ClinVar PMID:25741868
- Ext2: ISO from ClinVar PMID:10679937
- Glis2 (GLIS family zinc finger 2): ISO from ClinVar PMID:25741868
- Shank3: ISO from ClinVar PMID:25741868
- Chd7 (chromodomain helicase DNA binding protein 7): ISO from ClinVar PMID:25741868
- Stac3: ISO from ClinVar PMID:25741868
- Uba1: ISO from ClinVar PMID:25741868
- Rrm2b: ISO from ClinVar PMID:19138848
- Cdc14a: ISO from ClinVar PMID:24033266
- Rab3gap1: ISO from ClinVar PMID:25741868
- Jak3: ISO from ClinVar PMID:25741868
- Ercc6: ISO from ClinVar PMID:28492532
- Sil1: ISO from ClinVar PMID:25741868
- Atp7b: ISO from ClinVar PMID:25741868
- Cntn4: ISO from ClinVar PMID:25741868
- Phkg2: ISO from ClinVar PMID:28492532
- Gucy2c: ISO from ClinVar PMID:25741868
- Etfb: ISO from ClinVar PMID:28492532
- Ofd1: ISO from ClinVar PMID:25741868
- Hira: ISO from ClinVar PMID:25741868
- Col6a2: ISO from ClinVar PMID:12840783
- Ttn: ISO from ClinVar PMID:23861362
- Cdh3: ISO from ClinVar PMID:28492532
- Nt5c3a (5'-nucleotidase, cytosolic IIIA): ISO from ClinVar PMID:25741868
- Rnaseh1 (ribonuclease H1): ISO from ClinVar PMID:25741868
- Pstpip1: ISO from ClinVar PMID:28492532
- Abcb6: ISO from ClinVar PMID:25741868
- Lman1: ISO from ClinVar PMID:25741868
- Dync2h1: ISO from ClinVar PMID:25741868
- Thada: ISO from ClinVar PMID:25741868
- Vps45: ISO from ClinVar PMID:25741868
- Tbc1d8b: ISO from ClinVar PMID:25741868
- Rbfox1: ISO from ClinVar PMID:25741868
- Setd2: ISO from ClinVar PMID:25741868
- Egln3: ISO from ClinVar PMID:25741868
- Eps8: ISO from ClinVar PMID:25741868
- Zap70: ISO from ClinVar PMID:25741868
- Lrrk1: ISO from ClinVar PMID:16199547
- Scn1a (sodium voltage-gated channel alpha subunit 1): ISO from ClinVar PMID:25741868
- Itsn2: ISO from ClinVar PMID:28492532
- Rpgrip1l: ISO from ClinVar PMID:18414213
- Kmt2e: ISO from ClinVar PMID:25741868
- Dhodh: ISO from ClinVar PMID:25741868
- Galns: ISO from ClinVar PMID:28492532
- Ganab: ISO from ClinVar PMID:25741868
- Tapt1: ISO from ClinVar PMID:25741868
- Mpzl2: ISO from ClinVar PMID:25741868
- Slc25a46: ISO from ClinVar PMID:25741868
- Tbck: ISO from ClinVar PMID:16199547
- Tlr3 (toll-like receptor 3): ISO from ClinVar PMID:25741868
- Utp4: ISO from ClinVar PMID:28492532
- Aco2: ISO from ClinVar PMID:25741868
- Invs: ISO from ClinVar PMID:25741868
- Sp110: ISO from ClinVar PMID:25741868
- Col9a2: ISO from ClinVar PMID:17576681
- Ift172: ISO from ClinVar PMID:25741868
- Ercc4: ISO from ClinVar PMID:25741868
- Pigt: ISO from ClinVar PMID:25741868
- Dock8: ISO from ClinVar PMID:24033266
- Grm1: ISO from ClinVar PMID:23376243
- Qars1: ISO from ClinVar PMID:28492532
- Mfn2: ISO from ClinVar PMID:16043786
- Lrp4: ISO from ClinVar PMID:25741868
- Clcn7: ISO from ClinVar PMID:28492532
- Septin9: ISO from ClinVar PMID:25741868
- Itpr1: ISO from ClinVar PMID:28492532
- Jph2: ISO from ClinVar PMID:24033266
- Chchd10: ISO from ClinVar PMID:25741868
- Slc36a2: ISO from ClinVar PMID:28492532
- Birc3 (baculoviral IAP repeat-containing 3): ISO from ClinVar | exacerbates, ISO PMID:31964418
- Ogdh: ISO from ClinVar PMID:28492532
- Hps5 (HPS5, biogenesis of lysosomal organelles complex 2 subunit 2): ISO from ClinVar PMID:25741868
- Cog6: ISO from ClinVar PMID:28492532
- Aars1: ISO from ClinVar PMID:25741868
- Zfyve26: ISO from ClinVar PMID:25741868
- Hoga1: ISO from ClinVar PMID:17576681
- Cog4 (component of oligomeric golgi complex 4): ISO from ClinVar PMID:28492532
- Aip: ISO from ClinVar PMID:22720333
- F12: ISO from ClinVar PMID:17576681
- Smoc2: ISO from ClinVar PMID:28492532
- Sgsh: ISO from ClinVar PMID:25741868
- Brd2 (bromodomain containing 2): ISO from ClinVar PMID:28492532
- Pts: ISO from ClinVar PMID:28492532
- Ptprt: ISO from ClinVar PMID:25741868
- Rad21: ISO from ClinVar PMID:28492532
- Cox10: ISO from ClinVar PMID:22592081
- Mmp19: ISO from ClinVar PMID:25741868
- Stim1: ISO from ClinVar PMID:25741868
- Dsg2: ISO from ClinVar PMID:24033266
- Cog2 (component of oligomeric golgi complex 2): ISO from ClinVar PMID:25741868
- Wdr36: ISO from ClinVar PMID:28492532
- Kif26b: ISO from ClinVar PMID:25741868
- Akap9 (A-kinase anchoring protein 9): ISO from ClinVar PMID:23861362
- Pomt1: ISO from ClinVar PMID:18414213
- Aldh18a1: ISO from ClinVar PMID:25741868
- Lacc1: ISO from ClinVar PMID:25741868
- Cdk20: ISO from ClinVar PMID:25741868
- Tns2: ISO from ClinVar PMID:28492532
- Ampd2: ISO from ClinVar PMID:25741868
- Arsa: ISO from ClinVar PMID:25741868
- Flnb: ISO from ClinVar PMID:25741868
- Actg1: ISO from ClinVar PMID:24033266
- Rpa1: ISO from ClinVar PMID:25741868
- Col13a1: ISO from ClinVar PMID:25741868
- Slc6a8: ISO from ClinVar PMID:15154114
- Tlr7: ISO from ClinVar PMID:25741868
- Trim28: ISO from ClinVar PMID:28492532
- Mtrr: ISO from ClinVar PMID:25741868
- Arhgef28: ISO from ClinVar PMID:25741868
- Dnmt1: ISO from ClinVar PMID:25741868
- Tubgcp6: ISO from ClinVar PMID:28492532
- Ndufs2 (NADH:ubiquinone oxidoreductase core subunit S2): ISO from ClinVar PMID:17576681
- Phf21a: ISO from ClinVar PMID:17576681
- Pc: ISO from ClinVar PMID:28492532
- Myh11: ISO from ClinVar PMID:25741868
- Clcnkb: ISO from ClinVar PMID:25741868
- Synpo: ISO from ClinVar PMID:28492532
- Vwf: ISO from ClinVar PMID:17190853
- Gfm2: ISO from ClinVar PMID:28492532
- Suox: ISO from ClinVar PMID:25741868
- Card14: ISO from ClinVar PMID:24033266
- Cdk5rap2: ISO from ClinVar PMID:25741868
- Neb: ISO from ClinVar PMID:25203624
- Flt4: ISO from ClinVar PMID:25741868
- Usp18: ISO from ClinVar PMID:25741868
- Rnaseh2c (ribonuclease H2, subunit C): ISO from ClinVar PMID:25500883
- Cyp21a1: ISO from ClinVar PMID:12213891
- Homer2: ISO from ClinVar PMID:25741868
- Elac2: ISO from ClinVar PMID:17576681
- Kcnd3: ISO from ClinVar PMID:11310586
- Fdxr: ISO from ClinVar PMID:25741868
- Atp2a1: ISO from ClinVar PMID:25741868
- Dnhd1: ISO from ClinVar PMID:16199547
- Sgcd: ISO from ClinVar PMID:25741868
- Ikbkb: ISO from ClinVar PMID:28492532
- Cdhr1: ISO from ClinVar PMID:25741868
- Lss: ISO from ClinVar PMID:17576681
- Col7a1: ISO from ClinVar PMID:19814614
- Lama2: ISO from ClinVar PMID:17949279
- Lbr: ISO from ClinVar PMID:25741868
- Ak2: ISO from ClinVar PMID:28492532
- Prepl: ISO from ClinVar PMID:16199547
- Sord: ISO from ClinVar PMID:25741868
- Lars1: ISO from ClinVar PMID:16199547
- Rev3l: ISO from ClinVar PMID:28492532
- Dync2i2: ISO from ClinVar PMID:28492532
- Copb2 (coat protein complex I subunit beta 2): ISO from ClinVar PMID:17576681
- Eif2b2: ISO from ClinVar PMID:25741868
- Hars1: ISO from ClinVar PMID:24033266
- Zc3h4: ISO from ClinVar PMID:25741868
- C1qc (complement C1q C chain): ISO from ClinVar PMID:25741868
- Snx10: ISO from ClinVar PMID:25741868
- Dnajc13: ISO from ClinVar PMID:25393719
- Lig1: ISO from ClinVar PMID:24033266
- Asah1: ISO from ClinVar PMID:24164096
- Aldh7a1: ISO from ClinVar PMID:25741868
- Pmm2: ISO from ClinVar PMID:17576681
- Timm50: ISO from ClinVar PMID:17576681
- Szt2: ISO from ClinVar PMID:25741868
- Ndrg1: ISO from ClinVar PMID:25741868
- Cfap418: ISO from ClinVar PMID:28492532
- Mutyh: ISO from ClinVar PMID:28492532
- Csde1: ISO from ClinVar PMID:28492532
- C2cd3: ISO from ClinVar PMID:25741868
- Dysf: ISO from ClinVar PMID:25741868
- Pms1: ISO from ClinVar PMID:28492532
- Ptprq (protein tyrosine phosphatase, receptor type, Q): ISO from ClinVar PMID:25741868
- Mrps34: ISO from ClinVar PMID:25741868
- Il12rb1: ISO from ClinVar PMID:28492532
- C7: ISO from ClinVar PMID:17576681
- Notch3: ISO from ClinVar PMID:20038773
- Slc25a20 (solute carrier family 25 member 20): ISO from ClinVar PMID:28492532
- Serpini1 (serpin family I member 1): ISO from ClinVar PMID:25741868
- Ndufs4: ISO from ClinVar PMID:25741868
- Mccc2: ISO from ClinVar PMID:25741868
- Adamts10: ISO from ClinVar PMID:25741868
- Megf8: ISO from ClinVar PMID:28492532
- Gria3: ISO from ClinVar PMID:25741868
- Aco1: ISO from ClinVar PMID:25741868
- Actn4: ISO from ClinVar PMID:25741868
- Por (cytochrome p450 oxidoreductase): ISO from ClinVar PMID:28492532
- Adk: ISO from ClinVar PMID:28492532
- Cdh1 (cadherin 1): ISO from ClinVar PMID:30311375
- Ldb3: ISO from ClinVar PMID:25741868
- Arid1b: ISO from ClinVar PMID:18414213
- Pkd1: ISO from ClinVar PMID:25741868
- Gaa: ISO from ClinVar PMID:11071489
- Trpv4: ISO from ClinVar PMID:25741868
- Gjb2: ISO from ClinVar PMID:16077952
- Myh14 (myosin heavy chain 14): ISO from ClinVar PMID:24033266
- Msh2: ISO from ClinVar PMID:10422993
- Stambp: ISO from ClinVar PMID:23542699
- Csf3r: ISO from ClinVar PMID:23604229
- Tmem67: ISO from ClinVar PMID:17160906
- Polg: ISO from ClinVar PMID:25741868
- Kank1: ISO from ClinVar PMID:17576681
- Sdhaf2: ISO from ClinVar PMID:28492532
- Mmp9: ISO from ClinVar PMID:28492532
- Zfp469: ISO from ClinVar PMID:25741868
- Ezh2 (enhancer of zeste 2 polycomb repressive complex 2 subunit): ISO from ClinVar PMID:28492532
- Col4a2: ISO from ClinVar PMID:22209247
- Tp53: ISO from ClinVar PMID:10980596
- Kif1c: ISO from ClinVar PMID:25741868
- Pot1: ISO from ClinVar PMID:25741868
- Kif7: ISO from ClinVar PMID:25741868
- Psap (prosaposin): ISO from ClinVar PMID:25741868
- Fbn2: ISO from ClinVar PMID:28492532
- Ptprs: ISO from ClinVar PMID:25741868
- Chd1l: ISO from ClinVar PMID:28492532
- Rb1: ISO from ClinVar PMID:25741868
- Sos1: ISO from ClinVar PMID:10675333
- Dicer1: ISO from ClinVar PMID:25741868
- Dctn1: ISO from ClinVar PMID:19506225
- Fat1 (FAT atypical cadherin 1): ISO from ClinVar PMID:28492532
- Phka2: ISO from ClinVar PMID:17689125
- Nthl1: ISO from ClinVar PMID:25741868
- Dsp: ISO from ClinVar PMID:16199547
- Rnaseh2b: ISO from ClinVar PMID:25741868
- Masp1 (MBL associated serine protease 1): ISO from ClinVar PMID:28492532
- C3: ISO from ClinVar PMID:25741868
- Alg1: ISO from ClinVar PMID:25741868
- Card9: ISO from ClinVar PMID:28492532
- Mvd: ISO from ClinVar PMID:25741868
- Col6a3 (collagen type VI alpha 3 chain): ISO from ClinVar PMID:24033266
- Kcnma1: ISO from ClinVar PMID:28492532
- Map3k6: ISO from ClinVar PMID:25741868
- Dmd: ISO from ClinVar PMID:18583217
- Gpt2: ISO from ClinVar PMID:25741868
- Map4: ISO from ClinVar PMID:25741868
- Pnkp: ISO from ClinVar PMID:20118933
- Samd11: ISO from ClinVar PMID:25741868
- Exo1: ISO from ClinVar PMID:28492532
- Lamb2: ISO from ClinVar PMID:15367484
- Trmu: ISO from ClinVar PMID:25741868
- Ppp2r3a: ISO from ClinVar PMID:25741868
- Pex16: ISO from ClinVar PMID:11890679
- Synj1: ISO from ClinVar PMID:25741868
- Cdh23 (cadherin-related 23): ISO from ClinVar PMID:28492532
- Atp6v0a2 (ATPase H+ transporting V0 subunit a2): ISO from ClinVar PMID:25741868
- Rnf213: ISO from ClinVar PMID:25741868
- Sdha: ISO from ClinVar PMID:25741868
- Stil: ISO from ClinVar PMID:25741868
- Nsun2: ISO from ClinVar PMID:17576681
- Pgm2: ISO from ClinVar PMID:25741868
- Kmt2a: ISO from ClinVar PMID:28492532
- Spast: ISO from ClinVar PMID:25741868
- Sufu: ISO from ClinVar PMID:16199547
- Crispld2: ISO from ClinVar PMID:25741868
- Fan1: ISO from ClinVar PMID:28492532
- Ndufaf5: ISO from ClinVar PMID:25741868
- Tpi1: ISO from ClinVar PMID:25741868
- Ephb4: ISO from ClinVar PMID:25741868
- Mvk (mevalonate kinase): ISO from ClinVar PMID:16835861
- Dpyd: ISO from ClinVar PMID:10071185
- Hsd17b4: ISO from ClinVar PMID:25741868
- Hps1: ISO from ClinVar PMID:25741868
- Nprl3: ISO from ClinVar PMID:25741868
- Gldc (glycine decarboxylase): ISO from ClinVar PMID:25741868
- Ift122: ISO from ClinVar PMID:28492532
- Gars1: ISO from ClinVar PMID:16199547
- Itgb4: ISO from ClinVar PMID:25741868
- Med13l (mediator complex subunit 13L): ISO from ClinVar PMID:28492532
- Phyh: ISO from ClinVar PMID:25741868
- Agrn: ISO from ClinVar PMID:25741868
- Optn: ISO from ClinVar PMID:17576681
- Adamts9: ISO from ClinVar PMID:28492532
- Ldlrap1: ISO from ClinVar PMID:28492532
- Naa50 (N(alpha)-acetyltransferase 50, NatE catalytic subunit): ISO from ClinVar PMID:25741868
- Sparc: ISO from ClinVar PMID:25741868
- Ccdc50: ISO from ClinVar PMID:25741868
- Kcnab2: ISO from ClinVar PMID:28492532
- Nek1: ISO from ClinVar PMID:16199547
- Man2b1: ISO from ClinVar PMID:16199547
- Ltbp4: ISO from ClinVar PMID:28492532
- Plcb1: ISO from ClinVar PMID:25741868
- Cubn: ISO from ClinVar PMID:22277662
- Anks3: ISO from ClinVar PMID:25741868

Genes annotated directly: ISO from ClinVar (10537):
Ints6, Gucy1b1, Syn1, Hhat, Tmem248, Zfp579, Xpr1, Calcoco2, Eif4ebp2, Coro1a, Bltp1, Marchf9, Cyp39a1, Cyp2c11, Scamp5, Anapc1, Cpsf1, Dnajb11, Rad51, Uba3, Dele1, Pan3, Batf, Spef1, Gle1,
Rnf34, Mtcl1, Jmjd1c, Mrpl51, Wdr37, Tpp2, Pde3b, Rpl26l1, Zswim1, Ppp4r3b, Fam234b, Kbtbd11, Nap1l1, Ccdc47, Rgs17, Sgsm1, Twf2, Fam131a, Grik3, Serping1, Gipr, Zer1, Arl9, Etfbkmt, Hspbp1,
Aox1, Cenpl, C10h5orf58, Decr1, Mtcl2, Cenpf, Leng1, Fbxo7, Crocc, Tmem18, Il17re, Saysd1, Ccn1, Tars2, Cdca8, Marchf5, Phf6, Sipa1l2, Ttc3, St8sia5, Cdin1, Ubxn4, Ctbp2, Srebf1, Tjp2,
Tstd2, Itpa, Bhlhe40, Ldhc, Tmbim4, Ackr1, Atg13, Zmat5, Chn2, Ogfod3, Mtg2, C1d, Surf2, Pygb, Flt3, Pde2a, Klf12, Il2ra, Snx18, Golga7, Iws1, Krt14, Mis18bp1, Antkmt, Rrbp1,
Glis1, Pnp, Cstl1, Slfn4, Ubr7, Fmnl2, Rnf41, Itgae, Mcm3ap, Sgtb, Slc7a8, Orc3, Fbn1, Klhl17, Robo4, Nfe2l2, Tbc1d8, Sprr1b, Slc31a2, Tchp, Gprc5a, Rcbtb2, Tfrc, Vgll1, Psd4,
Rab8a, Tfip11, Ube2d2b, Mcrip1, Tmco4, Tbc1d9b, Gipc1, Recql, Spata18, Senp1, Rtn3, Ccdc12, Cd36, Rec8, Scn3b, Sft2d1, Cpn2, Ufd1, Wipf1, Plekhm1, Kif27, Myl12b, Dcp1a, Zkscan2, Zfp598,
Cdc42ep1, Tmem106c, Cdk15, Elp4, Ola1, Tead4, Ccar1, Lmbrd2, Ralgapa2, Btbd2, Ptpn6, Gk, Alk, Tcp11, Cars2, Tbk1, Anp32e, Lax1, Tex14, Cd82, Ddit4l, Hspa4l, Abraxas2, Npdc1, Pdss1,
Dzank1, Gpr19, Akap8, Slc6a20a, Skil, Tcf7l1, Ip6k1, Qtman, Mrps27, Prr12, Fam171b, Stx7, Slc41a2, Layn, Bace2, Rerg, Dbn1, Wdr12, Rfx8, Svil, Fam168b, Mthfr, Acr, Meioc, Adgrf4,
Mbtd1, Ttc39b, Nelfb, Nup188, Msh4, Iqcn, Cd96, Astn1, Mrpl52, Pygo2, Tango6, Slc9a6, Tmod1, Itch, Nebl, Bin1, Pde4dip, Spg21, Ccdc125, Zfp449, Inava, Wnt3a, Crmp1, Aasdh, Txnl1,
Noc4l, Casp12, Ogfod2, Dlgap1, Cttnbp2nl, Nup155, Dlgap3, Pvrig, Ric1, Kcnv1, Slc44a2, Mrpl22, Kcnh8, Kcnip1, Dhrs7, Pvr, Pepd, Dnajc16, Mrpl44, Ctso, Selenos, Gkap1, Cldn18, Bcl9l, Gpr137,
Shmt2, Dis3l, Sema5a, Cdkl5, Golt1a, Lrrc71, Mylk3, Ifngr1, Tmem62, Ntn3, Gabrr2, Sri, Lrr1, Cntrl, Larp1b, Rnase1, Creb3l1, Atp7a, Ptges2, Sting1, Pafah1b3, Xylt1, Tmem40, Clint1, Hsf1,
Ammecr1, Zfyve28, Ccr7, Nmrk1, Sppl3, Muc20, Cs, Ube2o, Smc2, Snrnp40, Myl4, Eif2s3, Trub1, Smg5, Asxl3, Cep78, Pnma2, Mrpl3, Rprd1a, Golm1, Coq9, Otud4, Cdt1, Fibcd1, Odaph,
Wscd1, Gpi, Plk2, Babam1, Hddc2, Dsc2, Tnnt2, Tmem53, Nmrk2, Psmd4, Ctns, Arrdc1, Rad54b, Fbxl3, Hsd17b10, Marchf2, Ppp1ca, Tmem177, Vstm1, Gon4l, Wnk3, Zfp879, Kremen1, Ncoa2, Igdcc3,
Atg9b, Hsd17b14, Cep164, Ensa, Cope, Trim9, Ms4a7, Rgma, Anks1a, Dgkg, Pgap6, Atp6v0d2, Creld1, Clstn3, Znf454, Bbx, Akna, Brap, Cep128, Iqsec2, Acp4, Crip2, Hyou1, Oas3, St6gal2,
Il17rd, Capn3, Jmjd6, Rhod, Irf5, Cic, Tnfrsf1b, Vamp8, Clec16a, Atxn2, Pex14, Abcb7, Cluh, Rnf126, Gprin2, Wbp2, Qsox1, Usp2, Mmab, Ssc4d, Shisa5, Abcc10, Fermt3, Enah, Spdya,
RT1-M3-1, Rbm43, Ltn1, Mapk8ip1, Sall4, Sra1, Zranb3, Hdhd5, Ube4b, Ddx31, Eif4e2, Gorasp1, Grm2, Tinagl1, Gclc, Haus1, Bach2, Cct8, Rnd1, Eri1, Alkbh5, Npat, Cyb5a, A1bg, Ewsr1,
Qsox2, Neil1, Pals2, Frmd4a, Huwe1, Slc16a7, Dhrs4, Cep20, Washc3, Lypd2, Sdr42e1, Iqcb1, Myo1f, Egfr, Akr1e2, Dera, C1s, Exosc10, Ttll11, Cnot3, Dgke, Copz2, Med1, Sh2d3a, Clec11a,
Ano10, Cacna1i, Pdcd1, Ddit4, Tns3, Ptma, Vta1, Smad6, Tmem52, Cnot6, Nae1, Wbp11, Prr5l, Meis1, Map3k1, Cnnm3, Pdzd2, Dck, Ca4, Cxcr4, Tmem87b, Amfr, Arhgap35, Smg7, Lama4,
Ctnna1, Asxl1, Gjc2, Traf6, Mix23, Tmprss15, Lrrc32, Cldn2, Rfc4, Nubpl, Far2, Prickle2, Kdm6a, Samm50, C5h1orf141, Ncoa6, Srpk1, Ptbp2, Timp2, Igsf11, Ppard, Pkd2l2, Chrna10, Unkl, Rgs20,
Dyrk1b, Nmu, Qser1, Add2, Scrg1, Myo3a, Mical1, Smarcd3, Gphn, Ca12, Acvr1b, Tdrd9, Rfc3, Hr, Eloa, Il27ra, Slc25a27, Adgre1, Nrg4, Prss33, Tbrg1, Sec61b, Mesd, Cd86, Ppp2r5d
